Organism: Homo sapiens
Source: Probes & Drugs

Targets (13):
- POLB (DNA polymerase beta): biochemical pActivity 4.4
- CREBBP (CREB binding lysine acetyltransferase): biochemical pActivity 6.6
- FFP: biochemical pActivity 4.4
- LEF: biochemical pActivity 7.0
- SCARB1 (scavenger receptor class B member 1): cellular pActivity 4.48
- TGR: biochemical pActivity 4.3
- RORC (RAR related orphan receptor C): biochemical pActivity 4.8
- L3MBTL1 (L3MBTL histone methyl-lysine binding protein 1): biochemical pActivity 4.45
- GAA (alpha glucosidase): biochemical pActivity 4.9
- TSHR (thyroid stimulating hormone receptor): biochemical pActivity 4.9
- ALDH1A1 (aldehyde dehydrogenase 1 family member A1): biochemical pActivity 4.55
- PKM (pyruvate kinase M1/2): biochemical pActivity 4.8
- LMNA (lamin A/C): biochemical pActivity 6.95

Compound: WAY-329487
